Organism: Homo sapiens
Source: Enrichr library HMDB Metabolites
Set type: enzymes and proteins linked to a metabolite
Resource: http://www.hmdb.ca/downloads

Genes (16):
ALDH1L1 AMT ATIC DHFR FPGS FTCD GART GGH MTFMT MTHFD1 MTHFD1L MTHFD2 MTHFR MTR SHMT1 SHMT2

Gene set: Tetrahydrofolic acid (HMDB01846)
